# regulation of phosphate metabolic process

Organism: Homo sapiens
Source: Harmonizome dataset GO Biological Process Annotations 2015
Set type: biological process

Any process that modulates the frequency, rate or extent of the chemical reactions and pathways involving phosphates. (Gene Ontology, GO_0019220)

Genes (1437):
ABCA1, ABCA7, ABI1, ABL1, ABL2, ACADVL, ACE, ACKR3, ACR, ACSL1, ACSL3, ACVR1, ACVR1B, ACVR2A, ACVR2B, ACVRL1, ADAM17, ADAM8, ADAM9, ADAR, ADARB1, ADCY1, ADCY2, ADCY3, ADCY4,
ADCY5, ADCY6, ADCY7, ADCY8, ADCY9, ADCYAP1, ADCYAP1R1, ADD1, ADIPOQ, ADM, ADORA1, ADORA2A, ADORA2B, ADORA3, ADRA1A, ADRA1B, ADRA2A, ADRA2B, ADRA2C, ADRB1, ADRB2, ADRB3, AFAP1L2, AGT, AGTR2,
AHSG, AIDA, AIF1, AIPL1, AJUBA, AKAP12, AKAP13, AKAP5, AKAP6, AKAP9, AKT1, AKT1S1, AKT2, AKTIP, ALK, ALOX12B, ALOX15, ALS2, AMBP, AMBRA1, ANG, ANGPT1, ANGPT4, ANKLE2, ANKRD26,
ANKRD54, ANKRD6, ANXA2, APC, APIP, APLP1, APLP2, APOA1, APOC1, APOC2, APOE, APP, AR, ARAF, AREG, ARFGAP1, ARFGEF3, ARHGAP8, ARHGEF2, ARL2BP, ARL6IP5, ARR3, ARRB1, ARRB2, ASH1L,
ASNS, ATF3, ATF4, ATF6, ATG14, ATP2B4, ATP5IF1, ATP6AP1, ATP6AP2, ATP6V0D1, ATP7A, ATXN1, ATXN7, AVP, AVPI1, AVPR2, AXIN1, AXIN2, BAD, BAG4, BAK1, BANK1, BARD1, BAX, BCAR3,
BCCIP, BCL10, BCL2, BDKRB1, BDKRB2, BDNF, BIRC3, BIRC7, BLM, BMP10, BMP15, BMP2, BMP3, BMP4, BMP5, BMP6, BMP7, BMP8A, BMP8B, BMPER, BMPR1A, BMPR2, BRAF, BRD4, BTBD10,
C1QL4, C1QTNF1, C1QTNF2, C3, C5, C5AR1, C5AR2, CAB39, CACTIN, CACUL1, CALCA, CALCR, CALCRL, CALR, CAMK1, CAMK2D, CAMK2N1, CAMK2N2, CAMKK2, CAMP, CAMSAP3, CAP1, CAP2, CAPRIN2, CARD10,
CARD14, CARD9, CARTPT, CASP3, CAV1, CAV2, CAV3, CAVIN3, CBLC, CCDC8, CCDC88A, CCDC88C, CCK, CCKBR, CCL19, CCL2, CCL21, CCL3, CCL5, CCN1, CCN2, CCNA1, CCNA2, CCNB1, CCNB2,
CCNB3, CCNC, CCND1, CCND2, CCND3, CCNE1, CCNE2, CCNG1, CCNH, CCNK, CCNL1, CCNL2, CCNQ, CCNT1, CCNT2, CCNY, CCNYL1, CCR1, CCR2, CCR7, CD109, CD24, CD27, CD2BP2, CD300A,
CD36, CD3E, CD4, CD40, CD44, CD74, CD80, CD81, CDA, CDC25A, CDC25B, CDC25C, CDC37, CDC42, CDC6, CDCA2, CDH2, CDK1, CDK10, CDK12, CDK2AP1, CDK4, CDK5, CDK5R1, CDK5R2,
CDK5RAP1, CDK5RAP3, CDK7, CDK9, CDKN1A, CDKN1B, CDKN1C, CDKN2A, CDKN2B, CDKN2C, CDKN2D, CDKN3, CDON, CEBPA, CEMIP, CENPE, CEP290, CEP43, CHI3L1, CHORDC1, CHP1, CHP2, CHRM1, CHRM2, CHRM3,
CHRM4, CHRM5, CHRNA3, CIB1, CIMAP3, CISH, CKS1B, CKS2, CLCF1, CLIP3, CLSPN, CLU, CMYA5, CNEP1R1, CNKSR3, CNPPD1, CNST, CNTF, COPS5, COPS8, COX11, CREBL2, CRH, CRHR1, CRIPAK,
CRIPTO, CRK, CRKL, CRLF1, CRY2, CSF1, CSF1R, CSF2, CSF3, CSK, CSNK1D, CSNK2B, CSPG4, CSRNP2, CSRNP3, CTDSP1, CTDSP2, CTDSPL, CTF1, CTNNB1, CUL7, CXCL10, CXCL11, CXCL8, CXCL9,
CXCR4, CXXC1, CYSLTR2, DAB1, DAB2, DAB2IP, DACT1, DAG1, DAXX, DBF4B, DBNDD2, DBNL, DCC, DCTN1, DDIT3, DDIT4, DDR2, DDRGK1, DDX11, DEPTOR, DIRAS1, DIRAS2, DIRAS3, DIXDC1, DKK1,
DLC1, DLG1, DLG2, DLG3, DMD, DMTN, DNAJA1, DNAJB11, DNAJB9, DNAJC10, DNAJC15, DNAJC27, DNAJC3, DOCK7, DOK7, DRD1, DRD2, DRD3, DRD4, DRD5, DSCAM, DSTYK, DUS2, DUSP1, DUSP10,
DUSP12, DUSP14, DUSP15, DUSP16, DUSP18, DUSP19, DUSP2, DUSP21, DUSP22, DUSP26, DUSP3, DUSP4, DUSP5, DUSP6, DUSP7, DUSP8, DUSP9, DVL1, DVL2, DVL3, DYNAP, DYNLL1, ECT2, EDA2R, EDEM1,
EDN1, EDN3, EDNRA, EDNRB, EEF1A2, EFNA1, EFNA5, EGF, EGFR, EGLN1, EHD4, EIF2AK1, EIF2AK2, EIF2AK3, EIF2S1, ELANE, ELFN1, ELFN2, ELL, ELP1, ELP3, ELP4, EMP2, ENG, ENPP1,
EPGN, EPHA1, EPHA2, EPHA4, EPHA7, EPHA8, EPHB1, EPO, ERBB2, ERBB3, ERBB4, ERCC6, EREG, ERN1, ERP29, ERRFI1, EXTL3, EZH2, F2, F2R, F2RL1, FABP3, FABP4, FAF1, FARP1,
FBH1, FBXO7, FBXW7, FCER1A, FECH, FER, FFAR4, FGA, FGB, FGF1, FGF10, FGF13, FGF16, FGF18, FGF19, FGF2, FGF20, FGF21, FGF23, FGF4, FGF7, FGF9, FGFR1, FGFR2, FGFR3,
FGFR4, FGG, FGR, FIZ1, FKBP14, FKBP15, FKBP1A, FKBP1B, FKTN, FLCN, FLT1, FLT3, FLT3LG, FLT4, FNDC1, FNIP1, FNIP2, FOXA2, FOXM1, FOXO1, FPR1, FRS2, FSHR, FZD1, FZD10,
FZD2, FZD4, FZD5, FZD7, FZD8, GAB1, GABBR1, GABBR2, GADD45A, GADD45B, GADD45G, GALR1, GALR2, GALR3, GAREM1, GAS6, GATA1, GBA1, GCG, GCK, GCKR, GCNT2, GDF1, GDF10, GDF11,
GDF15, GDF2, GDF3, GDF5, GDF6, GDF7, GDF9, GFPT1, GFRA2, GH1, GHR, GHRH, GHRHR, GHRL, GIPR, GLIPR2, GLMN, GLP1R, GMFB, GMFG, GNAI2, GNAI3, GNAL, GNAQ, GNG3,
GNG7, GOSR2, GPATCH2, GPD1L, GPER1, GPLD1, GPR161, GPR183, GPR21, GPR3, GPR37, GPR37L1, GPR52, GPR55, GPR65, GPR87, GPRC5B, GPS1, GPS2, GRB10, GRB2, GREM1, GRIK2, GRK1, GRM1,
GRM2, GRM3, GRM4, GRM5, GRM7, GRM8, GRXCR1, GSK3A, GSK3B, GSTP1, GTF2H1, GTPBP4, GUCA1A, GUCA1B, GUCA1C, GUCA2A, GUCA2B, GUCY1A1, GUCY1A2, HACD3, HAX1, HDAC3, HDGF, HERC5, HERPUD1,
HES1, HES5, HEXIM1, HEXIM2, HFE, HGF, HGS, HHEX, HIPK2, HIPK3, HMGCR, HPN, HPX, HRAS, HRC, HRG, HRH1, HRH2, HRH3, HRH4, HSP90AB1, HSP90B1, HSPA2, HSPA5, HSPB1,
HTR1B, HTR1E, HTR2A, HTR2B, HTR2C, HTR4, HTT, HUS1, HYAL2, HYOU1, IBTK, ICAM1, ID1, IFNA10, IFNA14, IFNA16, IFNA17, IFNA2, IFNA21, IFNA4, IFNA5, IFNA6, IFNA7, IFNA8, IFNB1,
IFNE, IFNG, IFNK, IFNL1, IFNW1, IFT54, IGBP1, IGF1, IGF1R, IGF2, IGFBP1, IGFBP3, IGFBP4, IKBKG, IL11, IL12A, IL12B, IL13, IL15, IL18, IL1A, IL1B, IL1RN, IL2, IL20,
IL21, IL22RA2, IL23A, IL23R, IL24, IL26, IL3, IL31RA, IL34, IL4, IL5, IL6, IL6R, IL6ST, ILK, IMPACT, INCA1, INHA, INHBA, INHBB, INHBC, INHBE, INPP5J, INPP5K, INS,
INSL3, INSM1, INSR, IQGAP1, IQGAP3, IRAK1, IRAK2, IRAK3, IRS1, IRS2, ISL1, ITCH, ITGA1, ITGA2, ITGA5, ITGA6, ITGB1, ITGB1BP1, ITGB2, ITGB3, ITLN1, ITSN1, JAK2, JTB, JUN,
KAT2B, KCTD20, KDELR3, KDR, KIDINS220, KIF14, KIRREL1, KIRREL2, KISS1R, KIT, KITLG, KL, KLB, KLF4, KLHDC3, KNDC1, KNL1, KRAS, KSR1, LACRT, LAMTOR1, LAMTOR2, LAT, LATS1, LATS2,
LAX1, LCK, LCP2, LDLR, LDLRAD4, LEFTY1, LEFTY2, LEMD2, LEP, LHCGR, LIF, LMNA, LMO3, LMTK3, LPAR1, LPAR2, LPAR3, LPCAT1, LRP4, LRP5, LRP6, LRP8, LRRK1, LRRK2, LRRN3,
LTB4R2, LTBR, LTF, LYN, MACROH2A1, MAD2L2, MADD, MAGED1, MAGI2, MAGI3, MALT1, MAP2K1, MAP2K2, MAP2K3, MAP2K4, MAP2K5, MAP2K6, MAP2K7, MAP3K1, MAP3K10, MAP3K11, MAP3K12, MAP3K13, MAP3K14, MAP3K15,
MAP3K19, MAP3K2, MAP3K20, MAP3K21, MAP3K3, MAP3K4, MAP3K5, MAP3K6, MAP3K7, MAP3K8, MAP3K9, MAP4K1, MAP4K2, MAP4K4, MAP4K5, MAPK1, MAPK10, MAPK11, MAPK14, MAPK15, MAPK3, MAPK7, MAPK8IP1, MAPK8IP2, MAPK8IP3,
MAPK9, MAPKAPK2, MAPKAPK3, MAPKAPK5, MAPRE3, MARF1, MARK2, MARVELD3, MAS1, MASTL, MAVS, MBIP, MBTPS1, MBTPS2, MC1R, MC2R, MC3R, MC4R, MC5R, MCM7, MDFI, MDFIC, ME1, ME2, MECOM,
MEF2C, MEN1, MET, MICAL1, MID1, MIDN, MIF, MINK1, MISO1, MLLT1, MLST8, MLXIPL, MMD, MMD2, MMP9, MNAT1, MOB1B, MOB2, MOS, MPHOSPH10, MRAP, MRAP2, MRE11, MST1R, MSTN,
MT3, MTNR1A, MTOR, MUC20, MUL1, MUSK, MVP, MYADM, MYC, MYDGF, MYO1D, MYOC, MYOCD, NBN, NBR1, NCK1, NCK2, NCKAP1L, NCOR1, NDRG2, NDRG4, NDUFS4, NEK1, NEK10, NENF,
NEURL1, NF1, NF2, NGF, NHERF1, NHERF4, NIBAN1, NIFK, NKX3-1, NLRC5, NLRP12, NLRP6, NOD1, NOD2, NODAL, NOG, NOS1, NOS2, NOS3, NOX1, NOX4, NPFFR2, NPM1, NPNT, NPPC,
NPR1, NPR3, NPRL2, NPTN, NPY2R, NR2F2, NRAS, NRG1, NRG3, NRK, NRP1, NSMF, NTF3, NTRK1, NTRK2, NTRK3, NUAK1, NUP62, OAZ3, OPRD1, OPRM1, OSM, OSTN, OXER1, P2RX7,
P2RY1, P2RY11, P2RY13, PAFAH1B1, PAK1, PAK2, PAK3, PALM, PAQR3, PARD3, PARK7, PARP16, PAX6, PBK, PBLD, PCDH11X, PCIF1, PDCD10, PDCD4, PDCL3, PDE2A, PDE4D, PDE5A, PDE6G, PDE6H,
PDGFA, PDGFB, PDGFC, PDGFD, PDGFRA, PDGFRB, PDIA5, PDIA6, PDPK1, PELI2, PER1, PF4, PFKFB1, PFKFB2, PFN2, PGAM1, PHIP, PID1, PIK3CA, PIK3CB, PIK3CG, PIK3IP1, PIK3R1, PIK3R2, PIK3R3,
PIK3R5, PIK3R6, PILRB, PIN1, PINK1, PKD1, PKD2, PKHD1, PKIA, PKIB, PKIG, PKMYT1, PKN1, PLA2G1B, PLA2G2A, PLA2G5, PLA2G6, PLAUR, PLCB1, PLCE1, PLCG1, PLCL1, PLCL2, PLEK, PLK1,
PLPP3, PLXNB2, PMEPA1, PML, POU1F1, PPARGC1A, PPARGC1B, PPEF2, PPIF, PPIL4, PPM1E, PPM1F, PPP1R12A, PPP1R14A, PPP1R14B, PPP1R14C, PPP1R14D, PPP1R15A, PPP1R16B, PPP1R17, PPP1R1A, PPP1R1B, PPP1R1C, PPP1R2, PPP1R26,
PPP1R27, PPP1R35, PPP1R36, PPP1R37, PPP1R42, PPP1R7, PPP1R9B, PPP2CA, PPP2R1A, PPP2R3C, PPP2R5A, PPP2R5B, PPP4R4, PPP6R1, PPP6R3, PRDX1, PRDX3, PREB, PRKAA1, PRKAB1, PRKAB2, PRKACA, PRKACB, PRKACG, PRKAG1,
PRKAG2, PRKAR1A, PRKAR1B, PRKAR2A, PRKAR2B, PRKCA, PRKCD, PRKCE, PRKCZ, PRKD1, PRKD2, PRKDC, PRKN, PRKRIP1, PRLR, PRNP, PROK1, PROK2, PROM2, PROX1, PRPSAP1, PRR5, PRR5L, PSAP, PSEN1,
PSEN2, PSMD10, PSRC1, PTEN, PTGIR, PTH, PTH1R, PTHLH, PTK2, PTK2B, PTK6, PTPA, PTPN1, PTPN11, PTPN2, PTPN6, PTPRC, PTPRJ, PTPRR, PXN, PYCARD, PYDC1, RABGEF1, RAC1, RACK1,
RAD17, RAD50, RAF1, RALB, RAMP1, RAMP2, RANBP2, RANBP9, RAP1A, RAP1B, RAP2A, RAP2B, RAP2C, RAPGEF1, RAPGEF2, RAPGEF3, RAPGEF4, RARA, RARRES2, RASGRP1, RB1, RB1CC1, RBL1, RBL2, RBM26,
RBPMS, RCVRN, RELN, REN, RGCC, RGS14, RGS2, RGS3, RGS4, RHOH, RICTOR, RIMBP2, RIPK1, RIPK2, RIPK3, RLN2, RNF149, RNF41, ROPN1L, ROS1, RPS27A, RPS6KA4, RPS6KA5, RPS6KA6, RPTOR,
RRAS, RRP1B, RSPO1, RUNDC3A, RXFP2, RYK, S100A12, S100A7, S1PR2, SAA1, SAMSN1, SASH1, SBK2, SCARB1, SCIMP, SDC4, SDCBP, SEC31A, SEMA4C, SEMA4D, SEMA7A, SENP2, SERP1, SERPINB3, SERPINF2,
SERTAD1, SESN2, SFI1, SFN, SFRP1, SFRP2, SFRP5, SH2D4A, SH3BP5, SH3RF1, SH3RF2, SHC1, SHC2, SIRT1, SIRT2, SLAMF8, SLC11A1, SLC25A23, SLC25A33, SLC27A1, SLC7A14, SLIT2, SMAD3, SMAD4, SMAD6,
SMAD7, SMG5, SMG6, SMG7, SMG8, SMPD1, SMYD3, SNCA, SNF8, SNX25, SNX6, SNX9, SOCS1, SOCS2, SOCS3, SOCS4, SOCS5, SOCS6, SOCS7, SOD1, SORBS3, SORL1, SOX2, SOX9, SPAG9,
SPDYA, SPHK1, SPINK1, SPOCD1, SPRED1, SPRED2, SPRED3, SPRY1, SPRY2, SPRY4, SPTBN4, SQSTM1, SRC, SRCIN1, SRPRA, SRPRB, SRPX2, SSR1, SSTR4, STIL, STK11, STK25, STK3, STK38, STK4,
STK40, STOML2, STRADA, STRADB, STRAP, STYX, SYK, SYMPK, SYNGAP1, SYTL2, SYVN1, TAAR1, TAAR2, TAAR5, TAAR6, TAAR8, TAB1, TAB2, TAB3, TADA3, TAF7, TAOK1, TAOK2, TAOK3, TARBP2,
TARDBP, TATDN2, TBC1D10C, TBK1, TBX1, TEK, TENM1, TERF2IP, TESC, TFAP4, TFF2, TGFA, TGFB1, TGFB2, TGFB3, TGFBR1, TGFBR2, THBS1, THBS4, THPO, THY1, TIMP2, TIPRL, TIRAP, TLN1,
TLR3, TLR4, TLR6, TLR9, TMEM102, TMEM132D, TMEM225, TNF, TNFAIP3, TNFRSF10A, TNFRSF10B, TNFRSF11A, TNFRSF14, TNFRSF1A, TNFRSF4, TNFSF11, TNFSF15, TNIK, TNIP1, TNK2, TNXB, TOM1L1, TP53, TP73, TPD52L1,
TPP1, TPX2, TRAF2, TRAF4, TRAF6, TRAF7, TREM2, TRIB1, TRIB2, TRIB3, TRIM27, TRIM5, TRPT1, TSC1, TSC2, TSG101, TSHR, TSKS, TSPYL2, TTK, TTN, TWF1, TWIST1, TXN, UBA52,
UBASH3B, UBB, UBC, UBE2B, UBN1, UCHL1, UCN, ULK4, UNC119, UNC5CL, UQCC2, URI1, VAC14, VANGL2, VAPB, VAV2, VAV3, VEGFA, VEGFC, VIP, VIPR2, VLDLR, VRK2, VRK3, VTN,
WDR81, WEE2, WFS1, WIPI1, WNK1, WNK2, WNK3, WNT1, WNT11, WNT16, WNT3A, WNT5A, WNT7A, WNT7B, WNT9B, WWC1, WWTR1, XBP1, XDH, YIF1A, YWHAB, YWHAE, YWHAG, ZBED3, ZBTB17,
ZCCHC9, ZEB2, ZFP91, ZFYVE1, ZFYVE28, ZGPAT, ZMYND11, ZNF16, ZNF622, ZNF675, ZP3, ZP4

Link: http://amigo.geneontology.org/amigo/term/GO:0019220
